IL20RB (Homo sapiens): relations recorded in curated interaction databases

IL20RB interacts with ACVR1B (BioGRID) [PMID 33961781]; APP (IntAct/BioGRID) [PMID 28514442, 33961781]; B4GALT5 (IntAct/BioGRID) [PMID 26186194, 28514442, 33961781]; BMPR1A (BioGRID) [PMID 33961781]; BSCL2 (BioGRID) [PMID 26186194]; C5orf15 (BioGRID) [PMID 26186194, 33961781]; CLU (BioGRID) [PMID 26186194]; CTDNEP1 (BioGRID) [PMID 26186194]; DHRS7 (IntAct/BioGRID) [PMID 26186194, 28514442]; FGFR1 (BioGRID) [PMID 26186194, 33961781]; HLA-A (IntAct/BioGRID) [PMID 26186194, 28514442]; IFNGR1 (BioGRID) [PMID 26186194]; IL20 (HPRD) [PMID 11163236]; IL20RA (IntAct) [PMID 22802649]; IL22RA1 (IntAct) [PMID 22802649]; ITFG1 (BioGRID) [PMID 33961781]; ITM2B (BioGRID) [PMID 33961781]; JAK1 (BioGRID) [PMID 33961781]; LRP10 (BioGRID) [PMID 33961781]; MAL (IntAct/BioGRID) [PMID 32296183]; MYADM (IntAct/BioGRID) [PMID 26186194, 28514442, 33961781]; NCR3LG1 (BioGRID) [PMID 26186194]; NDFIP2 (BioGRID) [PMID 26186194]; NMU (IntAct/BioGRID) [PMID 26186194, 28514442, 33961781]; OSMR (BioGRID) [PMID 33961781].
IL20RB interacts with POM121 (IntAct/BioGRID) [PMID 26186194, 28514442, 33961781]; POM121C (BioGRID) [PMID 26186194, 28514442, 33961781]; PTPRF (BioGRID) [PMID 33961781]; PTPRS (BioGRID) [PMID 33961781]; RAP1B (BioGRID) [PMID 33961781]; TGFBR1 (BioGRID) [PMID 33961781]; TMEM30A (BioGRID) [PMID 33961781]; TMEM59 (IntAct/BioGRID) [PMID 26186194, 28514442, 33961781]; TMEM59L (BioGRID) [PMID 33961781]; TNFRSF10B (BioGRID) [PMID 33961781]; TNFSF9 (BioGRID) [PMID 33961781]; ZDHHC9 (IntAct/BioGRID) [PMID 26186194, 28514442, 33961781].